Organism: Xenopus laevis
Source: Gene Ontology annotations
Aspect: biological process
Evidence codes: ISS sequence or structural similarity

Genes annotated directly: acts upstream of or within, ISS (4):
cirbp.L fmr1.L fmr1.S ogfod1.L

GO term: cytoplasmic stress granule assembly
The aggregation, arrangement and bonding together of proteins and RNA molecules to form a cytoplasmic stress granule.
Identifier: GO:0034063
Parent terms: is a membraneless organelle assembly
